Organism: Homo sapiens
Source: Alliance of Genome Resources disease annotations
Further genes annotated only to more specific terms: 2602
Evidence codes: IAGP association of genotype and phenotype; IEA electronic annotation

Associated genes (3):
- B4GALT1 (beta-1,4-galactosyltransferase 1): implicated via orthology, IEA based on B4galt1 (Mmu)
- ESR1 (estrogen receptor 1): implicated, IAGP
- PCSK1 (proprotein convertase subtilisin/kexin type 1): implicated via orthology, IEA based on Pcsk1 (Mmu)

Disease: endocrine system disease
A disease of anatomical entity that is located in endocrine glands which secretes a type of hormone directly into the bloodstream to regulate the body.
Identifier: DOID:28
Synonyms: diseases of endocrine system; DISORDER OF ENDOCRINE SYSTEM; endocrine disease; endocrine diseases; endocrine system diseases
Parent terms: is a disease of anatomical entity
Child terms with annotated genes: autoimmune disease of endocrine system (237); endocrine-cerebro-osteodysplasia syndrome (1); proprotein convertase 1/3 deficiency (1); alopecia, neurologic defects, and endocrinopathy syndrome (1); parathyroid gland disease (59); gonadal disease (586); pancreas disease (659); liver disease (1159); thyroid gland disease (277); pituitary gland disease (96); thymus gland disease (3); Dwarfism (147); Endocrine Gland Neoplasms (957); Endocrine Bone Diseases (54); diabetes mellitus (1059); adrenal gland disease (75)
